Organism: Homo sapiens
Source: Gene Ontology annotations
Aspect: biological process
Further genes annotated only to more specific terms: 1365
Evidence codes: IBA biological aspect of ancestor; IDA direct assay; IEA electronic annotation; IEP expression pattern; IMP mutant phenotype; ISS sequence or structural similarity; NAS non-traceable author statement; TAS traceable author statement

Genes annotated directly (72):
- ACE2 (angiotensin converting enzyme 2): involved in, TAS PMID:17703127
- AGT (angiotensinogen): involved in, NAS PMID:17159080
- AGTR1 (angiotensin II receptor type 1): involved in, NAS PMID:17159080
- AMBN (ameloblastin): involved in, ISS (occurs in periodontal ligament)
- AMELX (amelogenin X-linked): involved in, IEA; ISS (occurs in periodontal ligament) PMID:1734713
- ARHGEF2 (Rho/Rac guanine nucleotide exchange factor 2): involved in, TAS PMID:9857026
- AVPR1B (arginine vasopressin receptor 1B): involved in, IDA PMID:9322919
- BEX4 (brain expressed X-linked 4): involved in, IMP PMID:27512957
- BIRC2 (baculoviral IAP repeat containing 2): involved in, TAS PMID:18414036
- BIRC6 (baculoviral IAP repeat containing 6): involved in, TAS PMID:18414036; IEA
- BIRC7 (baculoviral IAP repeat containing 7): involved in, IDA PMID:21617971
- BMPR2 (bone morphogenetic protein receptor type 2): involved in, IMP PMID:11502704
- C1orf56 (chromosome 1 open reading frame 56): involved in, IMP PMID:22133874; IBA; IEA
- CADM4 (cell adhesion molecule 4): involved in, IMP (occurs in endothelial cell) PMID:25893857; IEA
- CDCA7 (cell division cycle associated 7): acts upstream of or within, IDA PMID:11598121
- CHRNA10 (cholinergic receptor nicotinic alpha 10 subunit): involved in, TAS PMID:11350119
- CIB1 (calcium and integrin binding 1): involved in, IMP PMID:20951827
- CLU (clusterin): involved in, IMP PMID:19137541
- CREB3 (cAMP responsive element binding protein 3): involved in, IMP PMID:10675342
- CUL4A (cullin 4A): involved in, NAS PMID:33869224
- CUL4B (cullin 4B): involved in, NAS PMID:33869224
- CXCL10 (C-X-C motif chemokine ligand 10): involved in, IDA PMID:12782716
- CXCL11 (C-X-C motif chemokine ligand 11): involved in, IMP PMID:12782716
- CXCL9 (C-X-C motif chemokine ligand 9): involved in, IDA PMID:12782716
- DCAF12 (DDB1 and CUL4 associated factor 12): involved in, NAS PMID:33869224
- DDB1 (damage specific DNA binding protein 1): involved in, NAS PMID:33869224
- DVL2 (dishevelled segment polarity protein 2): involved in, IDA PMID:18787224
- EID2 (EP300 interacting inhibitor of differentiation 2): involved in, IDA PMID:14612439
- ENG (endoglin): involved in, TAS PMID:11382917
- ERBB3 (erb-b2 receptor tyrosine kinase 3): involved in, IDA PMID:11389077
- FES (FES proto-oncogene, tyrosine kinase): involved in, IMP PMID:11509660
- FOXM1 (forkhead box M1): involved in, NAS PMID:9441747
- FUT3 (fucosyltransferase 3 (Lewis blood group)): involved in, IMP PMID:27453266
- GHRL (ghrelin and obestatin prepropeptide): involved in, IDA PMID:15564328; IDA PMID:16394173
- HP1BP3 (heterochromatin protein 1 binding protein 3): involved in, IMP PMID:24830416
- HRAS (HRas proto-oncogene, GTPase): involved in, IDA PMID:9054499
- IER5 (immediate early response 5): involved in, IMP PMID:26496226
- IL20RA (interleukin 20 receptor subunit alpha): involved in, NAS PMID:35054813
- IL20RB (interleukin 20 receptor subunit beta): involved in, NAS PMID:35054813
- IL22RA1 (interleukin 22 receptor subunit alpha 1): involved in, NAS PMID:35054813
- IL24 (interleukin 24): involved in, NAS PMID:35054813
- IL9R (interleukin 9 receptor): involved in, TAS PMID:1376929
- INHA (inhibin subunit alpha): involved in, IDA PMID:9032295
- JAG1 (jagged canonical Notch ligand 1): involved in, NAS PMID:10329626
- JAG2 (jagged canonical Notch ligand 2): involved in, IDA PMID:10383933
- JUP (junction plakoglobin): involved in, IDA PMID:17924338
- KCNH1 (potassium voltage-gated channel subfamily H member 1): involved in, IMP PMID:23881642
- KIT (KIT proto-oncogene, receptor tyrosine kinase): involved in, TAS PMID:16129412; TAS PMID:21057534; IEA
- KRAS (KRas proto-oncogene, GTPase): involved in, NAS PMID:38188543
- MEAK7 (MTOR associated protein MEAK7): involved in, IDA PMID:29750193
- NUAK1 (NUAK family kinase 1): involved in, TAS PMID:21317932
- PDS5B (PDS5 cohesin associated factor B): acts upstream of or within, IDA PMID:10963680
- PF4 (platelet factor 4): involved in, IDA PMID:12782716
- PKD2 (polycystin 2, transient receptor potential cation channel): involved in, IMP PMID:15001556
- PPP1R9B (protein phosphatase 1 regulatory subunit 9B): involved in, NAS PMID:11278317
- PTK2 (protein tyrosine kinase 2): involved in, IMP PMID:18206965
- RBFOX2 (RNA binding fox-1 homolog 2): involved in, TAS PMID:11875103
- RBX1 (ring-box 1): involved in, NAS PMID:33869224
- RNF126 (ring finger protein 126): involved in, IMP PMID:23026136
- SCGB3A1 (secretoglobin family 3A member 1): involved in, NAS PMID:11481438
- SIRT1 (sirtuin 1): involved in, IMP PMID:12006491
- SMIM22 (small integral membrane protein 22): involved in, IMP PMID:29765154; IBA
- SOS1 (SOS Ras/Rac guanine nucleotide exchange factor 1): involved in, NAS PMID:38188543; IDA PMID:9054499
- SQLE (squalene epoxidase): involved in, IMP PMID:29765154
- TCFL5 (transcription factor like 5): involved in, IEP PMID:9763657
- TGFB2 (transforming growth factor beta 2): involved in, IDA PMID:18223299; IBA
- TMIGD1 (transmembrane and immunoglobulin domain containing 1): involved in, IDA PMID:26342724
- TPD52L2 (TPD52 like 2): involved in, TAS PMID:9484778
- TRAPPC14 (trafficking protein particle complex subunit 14): involved in, IDA PMID:30715179
- TRNP1 (TMF1 regulated nuclear protein 1): involved in, IEA; ISS
- TSPO (translocator protein): involved in, TAS PMID:16822554
- USP17L2 (ubiquitin specific peptidase 17 like family member 2): involved in, IMP PMID:19188362

Genes annotated directly: involved in, IEA (28):
- ADGRG1 (adhesion G protein-coupled receptor G1)
- ARG1 (arginase 1)
- ATG13 (autophagy related 13)
- BMP5 (bone morphogenetic protein 5)
- BMP6 (bone morphogenetic protein 6)
- CDK6 (cyclin dependent kinase 6)
- COL18A1 (collagen type XVIII alpha 1 chain)
- DNAJA3 (DnaJ heat shock protein family (Hsp40) member A3)
- EMILIN1 (elastin microfibril interfacer 1)
- EPS15 (epidermal growth factor receptor pathway substrate 15)
- ERBB2 (erb-b2 receptor tyrosine kinase 2)
- FLT1 (fms related receptor tyrosine kinase 1)
- INSM1 (INSM transcriptional repressor 1)
- JTB (jumping translocation breakpoint)
- MDM4 (MDM4 regulator of p53)
- NACC1 (nucleus accumbens associated 1)
- NACC2 (NACC family member 2)
- NGFR (nerve growth factor receptor)
- NKX3-1 (NK3 homeobox 1)
- NOTCH1 (notch receptor 1)
- NPM1 (nucleophosmin 1)
- PID1 (phosphotyrosine interaction domain containing 1)
- S100A11 (S100 calcium binding protein A11)
- SAV1 (salvador family WW domain containing protein 1)
- TIAL1 (TIA1 cytotoxic granule associated RNA binding protein like 1)
- TNF (tumor necrosis factor)
- TNFAIP3 (TNF alpha induced protein 3)
- TXNIP (thioredoxin interacting protein)

Genes annotated directly: involved in, ISS; IEA (6):
CCDC88A GNL3 MZB1 PIAS1 SHH SIX3

Genes annotated directly: involved in, IBA (27):
STAT3, JUNB, JUND, JUN, TGFB3, TFAP2A, TGFB1, TFAP2B, GKN1, STAT2, BCL6B, STAT5B, STAT1, BRICD5, GKN3P, TNFRSF9, ECRG4, GKN2, STAT4, TFAP2D, LTK, STAT5A, ALK, TFAP2C, STAT6,
TFAP2E, BCL6

Genes annotated directly: involved in, ISS (4):
SOX9, KSR1, EMILIN2, TGFBR2

Shown not to apply (3):
- TFRC (transferrin receptor)
- TIMELESS (timeless circadian regulator): involved in, IMP PMID:17102137
- MELTF (melanotransferrin): involved in, IMP PMID:7556058

Complexes and other annotated entities (8):
- CRL4-DCAF12 E3 ubiquitin ligase complex, CUL4A variant: involved in, NAS PMID:33869224
- CRL4-DCAF12 E3 ubiquitin ligase complex, CUL4B variant: involved in, NAS PMID:33869224
- EMILIN1 (elastin microfibril interfacer 1)
- GTPase KRAS - Son of sevenless homolog 1 complex: involved in, NAS PMID:38188543
- Interleukin-24 receptor-ligand complex, type 1: involved in, NAS PMID:35054813
- Interleukin-24 receptor-ligand complex, type 2: involved in, NAS PMID:35054813
- GTPase HRAS - Son of sevenless homolog 1 complex: involved in, IDA PMID:9054499
- hsa-miR-155-5p: acts upstream of, ISS (happens during response to nutrient; happens during response to cholesterol; occurs in bone marrow macrophage; occurs in aorta)

GO term: regulation of cell population proliferation
Any process that modulates the frequency, rate or extent of cell proliferation.
Identifier: GO:0042127
Parent terms: is a regulation of cellular process
Regulates: regulates cell population proliferation
Child terms with annotated genes: regulation of growth plate cartilage chondrocyte proliferation (1); positive regulation of cell population proliferation (852); negative regulation of cell population proliferation (653); regulation of mesenchymal cell proliferation (16); regulation of skeletal muscle cell proliferation (12); regulation of osteoblast proliferation (24); regulation of fibroblast proliferation (63); regulation of smooth muscle cell proliferation (161); regulation of epithelial cell proliferation (312); regulation of cardiac muscle cell proliferation (38); regulation of glial cell proliferation (32); regulation of cell proliferation involved in tissue homeostasis (1); regulation of cell proliferation involved in kidney morphogenesis (1); regulation of fat cell proliferation (12); regulation of leukocyte proliferation (221); regulation of hair follicle cell proliferation (1); regulation of cell proliferation in bone marrow (7); regulation of stem cell proliferation (47); regulation of glomerular mesangial cell proliferation (11); regulation of chorionic trophoblast cell proliferation (4); regulation of trophectodermal cell proliferation (1); regulation of germ cell proliferation (1); regulation of mammary stem cell proliferation (1); regulation of cell proliferation involved in heart morphogenesis (10); regulation of neural precursor cell proliferation (57); regulation of myoblast proliferation (19)
